Gene set: krt18
Organism: Homo sapiens
Source: Harmonizome dataset GeneRIF Biological Term Annotations
Set type: biological term
Association: gene-biological term associations from literature-supported statements describing functions of genes
Measurement: association by literature curation
keratin 18, type I. KRT18 encodes the type I intermediate filament chain keratin 18. Keratin 18, together with its filament partner keratin 8, are perhaps the most commonly found members of the intermediate filament gene family. They are expressed in single layer epithelial tissues of the body. Mutations in this gene have been linked to cryptogenic cirrhosis. Two transcript variants encoding the same protein have been found for this gene. [provided by RefSeq, Jul 2008] (NCBI Entrez Gene Database, 3875)

Genes (7):
EGR1, KRT18, KRT19, KRT8, MUC1, MUC16, MUC4
